Organism: Homo sapiens
Source: Harmonizome dataset GO Biological Process Annotations 2015
Set type: biological process

Genes (75):
- ADA (adenosine deaminase)
- ADAM17 (ADAM metallopeptidase domain 17)
- ADAM8 (ADAM metallopeptidase domain 8)
- ANXA1 (annexin A1)
- AURKB (aurora kinase B)
- AXL (AXL receptor tyrosine kinase)
- BAX (BCL2 associated X, apoptosis regulator)
- BCL10 (BCL10 immune signaling adaptor)
- BCL6 (BCL6 transcription repressor)
- BIRC7 (baculoviral IAP repeat containing 7)
- BLM (BLM RecQ like helicase)
- BMP4 (bone morphogenetic protein 4)
- BTK (Bruton tyrosine kinase)
- CASP8 (caspase 8)
- CCL19 (C-C motif chemokine ligand 19)
- CCL21 (C-C motif chemokine ligand 21)
- CCL5 (C-C motif chemokine ligand 5)
- CCR7 (C-C motif chemokine receptor 7)
- CD27 (CD27 molecule)
- CD274 (CD274 molecule)
- CD3G (CD3 gamma subunit of T-cell receptor complex)
- CD74 (CD74 molecule)
- CDKN2A (cyclin dependent kinase inhibitor 2A)
- CXCL12 (C-X-C motif chemokine ligand 12)
- CXCR2 (C-X-C motif chemokine receptor 2)
- DOCK8 (dedicator of cytokinesis 8)
- FADD (Fas associated via death domain)
- FCER1G (Fc epsilon receptor Ig)
- FNIP1 (folliculin interacting protein 1)
- FOXP1 (forkhead box P1)
- GAS6 (growth arrest specific 6)
- GPAM (glycerol-3-phosphate acyltransferase, mitochondrial)
- HCAR2 (hydroxycarboxylic acid receptor 2)
- HIF1A (hypoxia inducible factor 1 subunit alpha)
- HSH2D (hematopoietic SH2 domain containing)
- IDO1 (indoleamine 2,3-dioxygenase 1)
- IL10 (interleukin 10)
- IL2 (interleukin 2)
- IRF7 (interferon regulatory factor 7)
- IRS2 (insulin receptor substrate 2)
- JAK3 (Janus kinase 3)
- KITLG (KIT ligand)
- LGALS16 (galectin 16)
- LGALS3 (galectin 3)
- LILRB1 (leukocyte immunoglobulin like receptor B1)
- LYN (LYN proto-oncogene, Src family tyrosine kinase)
- MEF2C (myocyte enhancer factor 2C)
- MERTK (MER proto-oncogene, tyrosine kinase)
- MIF (macrophage migration inhibitory factor)
- NFKBID (NFKB inhibitor delta)
- NOC2L (NOC2 like nucleolar associated transcriptional repressor)
- NOD2 (nucleotide binding oligomerization domain containing 2)
- NR4A3 (nuclear receptor subfamily 4 group A member 3)
- P2RX7 (purinergic receptor P2X 7)
- PDCD1 (programmed cell death 1)
- PDCD7 (programmed cell death 7)
- PIP (prolactin induced protein)
- PRELID1 (PRELI domain containing 1)
- PRKCQ (protein kinase C theta)
- PTEN (phosphatase and tensin homolog)
- RAG1 (recombination activating 1)
- RAPGEF2 (Rap guanine nucleotide exchange factor 2)
- RIPK3 (receptor interacting serine/threonine kinase 3)
- RORC (RAR related orphan receptor C)
- SELENOS (selenoprotein S)
- SIGLEC1 (sialic acid binding Ig like lectin 1)
- SIRT1 (sirtuin 1)
- SLC46A2 (solute carrier family 46 member 2)
- STAT5A (signal transducer and activator of transcription 5A)
- TCP1 (t-complex 1)
- TGFB2 (transforming growth factor beta 2)
- TP53 (tumor protein p53)
- TSC22D3 (TSC22 domain family member 3)
- WNT5A (Wnt family member 5A)
- ZC3H8 (zinc finger CCCH-type containing 8)

Gene list: regulation of leukocyte apoptotic process
Any process that modulates the frequency, rate or extent of leukocyte apoptotic process. (Gene Ontology, GO_2000106)
Link: http://amigo.geneontology.org/amigo/term/GO:2000106
